# Parkinsonism

Organism: Danio rerio
Source: Alliance of Genome Resources disease annotations
Further genes annotated only to more specific terms: 377
Evidence codes: IEA electronic annotation

A movement disorder that is characterized by disturbances of balance, gait and posture.

Associated genes (85):
- egfra (epidermal growth factor receptor a (erythroblastic leukemia viral (v-erb-b) oncogene homolog, avian)): marker via orthology, IEA based on Egfr (Rno)
- ireb2 (iron responsive element binding protein 2): marker via orthology, IEA based on IREB2 (Hsa)
- gsk3ab (glycogen synthase kinase 3 alpha b): marker via orthology, IEA based on Gsk3a (Rno)
- mt-co1 (cytochrome c oxidase I, mitochondrial): marker via orthology, IEA based on Mt-co1 (Rno)
- eno2 (enolase 2): marker via orthology, IEA based on Eno2 (Rno)
- th (tyrosine hydroxylase): implicated via orthology, IEA based on TH (Hsa) | marker via orthology, IEA based on Th (Rno)
- bada (BCL2 associated agonist of cell death a): implicated via orthology, IEA based on Bad (Rno)
- hsp70.1 (heat shock cognate 70-kd protein, tandem duplicate 1): implicated via orthology, IEA based on HSPA1A (Hsa)
- hspa9 (heat shock protein family A (Hsp70) member 9): marker via orthology, IEA based on Hspa9 (Rno)
- manf (mesencephalic astrocyte-derived neurotrophic factor): implicated via orthology, IEA based on MANF (Hsa)
- gdnfb (glial cell derived neurotrophic factor b): marker via orthology, IEA based on Gdnf (Rno) | implicated via orthology, IEA based on GDNF (Hsa), Gdnf (Rno)
- drd2b (dopamine receptor D2b): implicated via orthology, IEA based on Drd2 (Rno)
- hmox1a (heme oxygenase 1a): marker via orthology, IEA based on Hmox1 (Rno)
- vhl (von Hippel-Lindau tumor suppressor): implicated via orthology, IEA based on Vhl (Rno)
- comtb (catechol-O-methyltransferase b): implicated via orthology, IEA based on Comt (Rno)
- grm8b (glutamate metabotropic receptor 8b): implicated via orthology, IEA based on Grm8 (Rno)
- slc17a8 (solute carrier family 17 member 8): marker via orthology, IEA based on Slc17a8 (Rno)
- hsp70.3 (heat shock cognate 70-kd protein, tandem duplicate 3): implicated via orthology, IEA based on HSPA1A (Hsa)
- abcc8b (ATP binding cassette subfamily C member 8b): marker via orthology, IEA based on Abcc8 (Rno)
- pdyn (prodynorphin): marker via orthology, IEA based on Pdyn (Rno)
- bdnf (brain derived neurotrophic factor): implicated via orthology, IEA based on BDNF (Hsa)
- gsr (glutathione-disulfide reductase): marker via orthology, IEA based on Gsr (Rno)
- gja1b (gap junction protein alpha 1b): implicated via orthology, IEA based on Gja1 (Rno)
- slc6a3 (solute carrier family 6 member 3): marker via orthology, IEA based on Slc6a3 (Rno)
- vipb (vasoactive intestinal peptide b): implicated via orthology, IEA based on Vip (Rno)
- lyn (LYN proto-oncogene, Src family tyrosine kinase): marker via orthology, IEA based on Lyn (Rno)
- gch2 (GTP cyclohydrolase 2): implicated via orthology, IEA based on GCH1 (Hsa)
- hsp70l (heat shock cognate 70-kd protein, like): implicated via orthology, IEA based on HSPA1A (Hsa)
- mapk8b (mitogen-activated protein kinase 8b): implicated via orthology, IEA based on Mapk8 (Rno)
- mmp30 (matrix metallopeptidase 30): marker via orthology, IEA based on Mmp3 (Rno)
- il1b (interleukin 1, beta): implicated via orthology, IEA based on Il1b (Rno)
- ntrk2a (neurotrophic tyrosine kinase, receptor, type 2a): implicated via orthology, IEA based on Ntrk2 (Rno)
- nfkb2 (nuclear factor of kappa light polypeptide gene enhancer in B-cells 2 (p49/p100)): implicated via orthology, IEA based on Nfkb2 (Rno)
- ptgs2a (prostaglandin-endoperoxide synthase 2a): implicated via orthology, IEA based on Ptgs2 (Rno)
- mapk8a (mitogen-activated protein kinase 8a): implicated via orthology, IEA based on Mapk8 (Rno)
- badb (BCL2 associated agonist of cell death b): implicated via orthology, IEA based on Bad (Rno)
- maptb (microtubule-associated protein tau b): implicated via orthology, IEA based on Mapt (Rno)
- fkbp1ab (FKBP prolyl isomerase 1Ab): marker via orthology, IEA based on Fkbp1a (Rno)
- fkbp1b (FKBP prolyl isomerase 1B): marker via orthology, IEA based on Fkbp1a (Rno)
- uqcrc1 (ubiquinol-cytochrome c reductase core protein 1): implicated via orthology, IEA based on UQCRC1 (Hsa)
- gdnfa (glial cell derived neurotrophic factor a): marker via orthology, IEA based on Gdnf (Rno) | implicated via orthology, IEA based on GDNF (Hsa), Gdnf (Rno)
- kcnj11 (potassium inwardly rectifying channel subfamily J member 11): marker via orthology, IEA based on Kcnj11 (Rno)
- drd2a (dopamine receptor D2a): implicated via orthology, IEA based on Drd2 (Rno)
- adcyap1a (adenylate cyclase activating polypeptide 1a): implicated via orthology, IEA based on Adcyap1 (Rno)
- pink1 (PTEN induced kinase 1): implicated via orthology, IEA based on Pink1 (Rno)
- src (SRC proto-oncogene, non-receptor tyrosine kinase): implicated via orthology, IEA based on Src (Rno)
- abcc9 (ATP binding cassette subfamily C member 9): marker via orthology, IEA based on Abcc9 (Rno)
- gfra1a (gdnf family receptor alpha 1a): marker via orthology, IEA based on Gfra1 (Rno)
- gch1 (GTP cyclohydrolase 1): implicated via orthology, IEA based on GCH1 (Hsa)
- gfra1b (gdnf family receptor alpha 1b): marker via orthology, IEA based on Gfra1 (Rno)
- abat (4-aminobutyrate aminotransferase): marker via orthology, IEA based on Abat (Rno)
- cnr1 (cannabinoid receptor 1): implicated via orthology, IEA based on Cnr1 (Rno)
- tnfrsf1b (tumor necrosis factor receptor superfamily, member 1B): implicated via orthology, IEA based on TNFRSF1B (Hsa)
- shha (sonic hedgehog signaling molecule a): implicated via orthology, IEA based on Shh (Rno)
- nr4a2b (nuclear receptor subfamily 4, group A, member 2b): marker via orthology, IEA based on Nr4a2 (Rno)
- shhb (sonic hedgehog signaling molecule b): implicated via orthology, IEA based on Shh (Rno)
- lrrk2 (leucine-rich repeat kinase 2): implicated via orthology, IEA based on LRRK2 (Hsa)
- ucn1 (urocortin 1): implicated via orthology, IEA based on Ucn (Rno)
- casp3b (caspase 3, apoptosis-related cysteine peptidase b): implicated via orthology, IEA based on Casp3 (Rno)
- slc6a4a (solute carrier family 6 member 4a): marker via orthology, IEA based on Slc6a4 (Rno)
- gba1 (glucosylceramidase beta 1): implicated via orthology, IEA based on GBA1 (Hsa)
- nos1 (nitric oxide synthase 1 (neuronal)): marker via orthology, IEA based on Nos1 (Rno)
- park7 (parkinson protein 7): implicated via orthology, IEA based on PARK7 (Hsa), Park7 (Rno) | marker via orthology, IEA based on Park7 (Rno)
- ngfa (nerve growth factor a (beta polypeptide)): marker via orthology, IEA based on Ngf (Rno)
- rela (RELA proto-oncogene, NF-kB subunit a): implicated via orthology, IEA based on Rela (Rno)
- kcnj8 (potassium inwardly rectifying channel subfamily J member 8): marker via orthology, IEA based on Kcnj8 (Rno)
- casp3a (caspase 3, apoptosis-related cysteine peptidase a): implicated via orthology, IEA based on Casp3 (Rno)
- ngfrb (nerve growth factor receptor b): marker via orthology, IEA based on Ngfr (Rno)
- becn1 (beclin 1, autophagy related): marker via orthology, IEA based on Becn1 (Rno)
- hspa1b (heat shock protein family A (Hsp70) member 1B): implicated via orthology, IEA based on HSPA1A (Hsa)
- adcyap1b (adenylate cyclase activating polypeptide 1b): implicated via orthology, IEA based on Adcyap1 (Rno)
- vdac1 (voltage-dependent anion channel 1): marker via orthology, IEA based on VDAC1 (Hsa)
- ngfb (nerve growth factor b (beta polypeptide)): marker via orthology, IEA based on Ngf (Rno)
- ptgs2b (prostaglandin-endoperoxide synthase 2b): implicated via orthology, IEA based on Ptgs2 (Rno)
- comta (catechol-O-methyltransferase a): implicated via orthology, IEA based on Comt (Rno)
- mettl3 (methyltransferase like 3): implicated via orthology, IEA based on Mettl3 (Mmu)
- grm8a (glutamate metabotropic receptor 8a): implicated via orthology, IEA based on Grm8 (Rno)
- nr4a2a (nuclear receptor subfamily 4, group A, member 2a): marker via orthology, IEA based on Nr4a2 (Rno)
- ndufs3 (NADH:ubiquinone oxidoreductase core subunit S3): marker via orthology, IEA based on Ndufs3 (Rno)
- esr1 (estrogen receptor 1): implicated via orthology, IEA based on Esr1 (Rno)
- slc11a2 (solute carrier family 11 member 2): implicated via orthology, IEA based on Slc11a2 (Rno)
- fkbp1aa (FKBP prolyl isomerase 1Aa): marker via orthology, IEA based on Fkbp1a (Rno)
- fgf2 (fibroblast growth factor 2): implicated via orthology, IEA based on FGF2 (Hsa)
- gfra2b (GDNF family receptor alpha 2b): marker via orthology, IEA based on Gfra2 (Rno)
- vhll (von Hippel-Lindau tumor suppressor like): implicated via orthology, IEA based on Vhl (Rno)

Identifier: DOID:0080855
Synonyms: autosomal dominant juvenile Parkinson disease; autosomal dominant juvenile parkinsonism; Autosomal Recessive Juvenile Parkinson Disease; Autosomal Recesssive Juvenile Parkinsonism; Chromosome 6 Linked Autosomal Recessive Parkinsonism; EPDF
Parent terms: is a movement disease; is a basal ganglia disease
Child terms with annotated genes: Perry syndrome (4); X-linked female-restricted neurodegenerative disorder with Parkinsonism and cognitive impairment (2); X-linked parkinsonism-spasticity syndrome (1); Lewy body dementia (33); secondary Parkinson disease (1); Parkinson's disease (393)
